Organism: Homo sapiens
Source: Enrichr library Rummagene signatures
Set type: gene sets mined from supplementary tables of open-access papers
Resource: https://rummagene.com/

Labelled down (19):
- TNFAIP6 (TNF alpha induced protein 6)
- BOC (BOC cell adhesion associated, oncogene regulated)
- STEAP1B (STEAP family member 1B)
- FAIM (Fas apoptotic inhibitory molecule)
- PIK3R3 (phosphoinositide-3-kinase regulatory subunit 3)
- HSP90B1 (heat shock protein 90 beta family member 1)
- NAB2 (NGFI-A binding protein 2)
- CTHRC1 (collagen triple helix repeat containing 1)
- SUOX (sulfite oxidase)
- IRX3 (iroquois homeobox 3)
- HSP90B2P (heat shock protein 90 beta family member 2, pseudogene)
- TXNIP (thioredoxin interacting protein)
- ENC1 (ectodermal-neural cortex 1)
- UCHL1 (ubiquitin C-terminal hydrolase L1)
- STEAP1 (STEAP family member 1)
- ROM1 (retinal outer segment membrane protein 1)
- LIPE (lipase E, hormone sensitive type)
- GLI2 (GLI family zinc finger 2)
- CTSC (cathepsin C)

Set: PMC9538974-JCB 202111137 TableS3.xlsx-AD16 EX527 Down Genes GO BP-Unnamed 95
Study: PMC9538974
